Relations of Homo sapiens RAB37 in curated interaction databases, through Pathway Commons

RAB37 interacts with ESPN (BioGRID) [PMID 33961781]; EWSR1 (IntAct/BioGRID/HPRD) [PMID 16189514]; H2AC20 (BioGRID) [PMID 33961781]; HEXIM1 (BioGRID) [PMID 29845934]; MAL2 (IntAct/BioGRID) [PMID 25416956]; MICAL1 (BioGRID) [PMID 33961781]; RAB5A (BioGRID/HPRD) [PMID 10722846]; RABGGTB (IntAct/BioGRID) [PMID 25416956]; RIGI (BioGRID) [PMID 32513696]; RIMS1 (HPRD) [PMID 12578829].